Congenital mitral malformation
Homo sapiens, Enrichr library Rare Diseases GeneRIF ARCHS4 Predictions

Set type: genes associated with a disease
Resource: https://www.ncbi.nlm.nih.gov/gene/about-generif

Genes (200):
ABL1, ACTN1, ACTN4, ADD1, ADGRA2, AFAP1, AKT1, ALPK2, ANKRD52, ANO6, ANXA6, AP3D1, APP, ARHGAP35, ARHGEF11, ARHGEF17, ATN1, ATP2A2, ATP2B4, ATRN, ATXN7L3, BAG6, BCAR1, BCL2L2, BCL9L,
BLTP2, CAPNS1, CAVIN1, CD151, CD248, CD81, CDC42BPB, CDC50A, CENPB, CHPF2, CIC, CKAP4, CLIC4, CLPTM1, COL12A1, COL16A1, COL1A1, COL4A2, COL5A1, COL6A1, COL6A2, CRIM1, CRTAP, CSRP1, CTIF,
CYTH3, DAPK3, DDR2, DKK3, DLST, DVL1, DYNC1H1, ECE1, EFEMP2, EHD2, EIF4G1, EMILIN1, ERF, EVC, EXT1, FAM168B, FKBP10, FLII, FLNA, FN1, FRMD6, FSTL1, GALNT2, GANAB, GAS6,
GBF1, GNB1, GPC1, GPR107, HDLBP, HEG1, HNRNPUL1, HNRNPUL2, HTT, INF2, INPPL1, INTS1, ITGB1, ITGB5, JCAD, KANK2, KDM5C, KIF13A, KIF1C, KIRREL1, LAMB1, LAMB2, LAMC1, LAMP1, LASP1,
LMNA, LOXL1, LOXL2, LRP1, LTBP2, MAP4, MAP7D1, MAPKAPK2, MARVELD1, MEGF8, MFN2, MGAT4B, MICAL2, MINK1, MLLT1, MMP14, MPRIP, MRC2, MXRA8, MYH9, MYL9, MYO1C, MYOF, NACC1, NACC2,
NCOR2, NDST1, NEK7, NFE2L1, NIBAN2, NID1, NID2, NOMO1, NOP9, NOTCH2, NUCB1, PARVA, PCDHGB5, PDGFRB, PDLIM7, PIEZO1, PIP5K1C, PKM, PLEKHM2, PLOD1, PLXNB2, POFUT2, PPP1R12C, PPP1R9B, PRKACA,
PRRC2A, PTPA, PXDN, RAB11FIP5, RAB35, RAD23B, SBF1, SCAF1, SCARF2, SDF4, SEC61A1, SELENON, SEPTIN9, SERPINH1, SETD7, SH3BP5L, SH3PXD2A, SKI, SLC12A4, SLC39A7, SLC4A2, SMTN, SPTAN1, SPTBN1, SUPT6H,
SYDE1, SZRD1, TAOK2, TBC1D9B, TEAD1, TFE3, TIMP2, TLN1, TMEM184B, TOM1L2, TPM2, TPM4, TRAM2, TRIO, TRIP12, TSPAN9, UBR4, UPF1, VASN, WDR1, ZBTB4, ZBTB47, ZC3H7B, ZCCHC24, ZDHHC5
